Organism: Homo sapiens
Source: Harmonizome dataset Reactome Pathways 2024
Set type: pathway
Association: protein-pathway associations from curated pathways
Measurement: association by literature curation

Genes (36):
- AKT2 (AKT serine/threonine kinase 2)
- MDM4 (MDM4 regulator of p53)
- CDK1 (cyclin dependent kinase 1)
- CHEK2 (checkpoint kinase 2)
- PDPK1 (3-phosphoinositide dependent protein kinase 1)
- RICTOR (RPTOR independent companion of MTOR complex 2)
- TP53 (tumor protein p53)
- RNF34 (ring finger protein 34)
- RPS27A (ribosomal protein S27a)
- DAXX (death domain associated protein)
- SGK1 (serum/glucocorticoid regulated kinase 1)
- MTOR (mechanistic target of rapamycin kinase)
- PRR5 (proline rich 5)
- ATM (ATM serine/threonine kinase)
- PPP2R1A (protein phosphatase 2 scaffold subunit Aalpha)
- PHF20 (PHD finger protein 20)
- UBC (ubiquitin C)
- MAPKAP1 (MAPK associated protein 1)
- AKT3 (AKT serine/threonine kinase 3)
- AKT1 (AKT serine/threonine kinase 1)
- PPP2R1B (protein phosphatase 2 scaffold subunit Abeta)
- CCNA1 (cyclin A1)
- CDKN2A (cyclin dependent kinase inhibitor 2A)
- USP2 (ubiquitin specific peptidase 2)
- CCNA2 (cyclin A2)
- CCNG1 (cyclin G1)
- CDK2 (cyclin dependent kinase 2)
- MDM2 (MDM2 proto-oncogene)
- RFFL (ring finger and FYVE like domain containing E3 ubiquitin protein ligase)
- MLST8 (MTOR associated protein MLST8)
- PPP2CA (protein phosphatase 2 catalytic subunit alpha)
- PPP2CB (protein phosphatase 2 catalytic subunit beta)
- UBB (ubiquitin B)
- USP7 (ubiquitin specific peptidase 7)
- PPP2R5C (protein phosphatase 2 regulatory subunit B'gamma)
- UBA52 (ubiquitin A-52 residue ribosomal protein fusion product 1)

Gene set: Regulation of TP53 Degradation
Link: https://reactome.org/PathwayBrowser/#/R-HSA-6804757
